Set: Aggressive Periodontitis, Generalized
Species: Homo sapiens
Database: Harmonizome dataset DisGeNET Gene-Disease Associations
Link: https://www.disgenet.org/browser/0/1/0/C1719495
Set type: disease
Association: gene-disease associations curated from genetic association studies
Measurement: genetic association by data aggregation from genome-wide association and other genetic association studies

Genes (53):
- ACE (angiotensin I converting enzyme)
- AGT (angiotensinogen)
- AGTR1 (angiotensin II receptor type 1)
- APOE (apolipoprotein E)
- BCHE (butyrylcholinesterase)
- CAMP (cathelicidin antimicrobial peptide)
- CCR5 (C-C motif chemokine receptor 5)
- CTSC (cathepsin C)
- CXCL8 (C-X-C motif chemokine ligand 8)
- CXCR1 (C-X-C motif chemokine receptor 1)
- CYP1A1 (cytochrome P450 family 1 subfamily A member 1)
- DEFB1 (defensin beta 1)
- GCFC2 (GC-rich sequence DNA-binding factor 2)
- HIF1A (hypoxia inducible factor 1 subunit alpha)
- HLA-A (major histocompatibility complex, class I, A)
- HLA-B (major histocompatibility complex, class I, B)
- IFNL1 (interferon lambda 1)
- IL10 (interleukin 10)
- IL12B (interleukin 12B)
- IL13 (interleukin 13)
- IL17A (interleukin 17A)
- IL18 (interleukin 18)
- IL1A (interleukin 1 alpha)
- IL1B (interleukin 1 beta)
- IL1RN (interleukin 1 receptor antagonist)
- IL37 (interleukin 37)
- IL4 (interleukin 4)
- IL6 (interleukin 6)
- IL9 (interleukin 9)
- KIR2DL4 (killer cell immunoglobulin like receptor, two Ig domains and long cytoplasmic tail 4)
- LRP5 (LDL receptor related protein 5)
- MMP1 (matrix metallopeptidase 1)
- MMP12 (matrix metallopeptidase 12)
- MMP2 (matrix metallopeptidase 2)
- MMP8 (matrix metallopeptidase 8)
- MMP9 (matrix metallopeptidase 9)
- NLRP2 (NLR family pyrin domain containing 2)
- NLRP3 (NLR family pyrin domain containing 3)
- NOD2 (nucleotide binding oligomerization domain containing 2)
- NOS3 (nitric oxide synthase 3)
- PLAT (plasminogen activator, tissue type)
- RASA1 (RAS p21 protein activator 1)
- RGS6 (regulator of G protein signaling 6)
- SELE (selectin E)
- SERPINE1 (serpin family E member 1)
- SLURP1 (secreted LY6/PLAUR domain containing 1)
- SOD2 (superoxide dismutase 2)
- TIMP1 (TIMP metallopeptidase inhibitor 1)
- TIMP2 (TIMP metallopeptidase inhibitor 2)
- TLR2 (toll like receptor 2)
- TLR4 (toll like receptor 4)
- TNF (tumor necrosis factor)
- VDR (vitamin D receptor)
